Organism: Homo sapiens
Source: Probes & Drugs

Targets (4):
- CDC25A (cell division cycle 25A): biochemical pActivity 4.99
- CDC25C (cell division cycle 25C): biochemical pActivity 4.58
- DUSP3 (dual specificity phosphatase 3): biochemical pActivity 5.05
- CDC25B (cell division cycle 25B): biochemical pActivity 4.83

Compound: PD217909
